Organism: Homo sapiens
Source: Enrichr library Rare Diseases GeneRIF ARCHS4 Predictions
Set type: genes associated with a disease
Resource: https://www.ncbi.nlm.nih.gov/gene/about-generif

Genes (200):
ABL1 AC013461.1 ACTN1 ADAM9 ADCY6 AJUBA AKAP4 ALPK3 ANKRD1 ANKRD52 ANO6 ARHGAP29 ARHGEF17 ASB5 ASPH ATP2A2 ATP8B1 BCAR1 BCAR3 BCL9L BMP1 C21orf140 C2orf78 CAPN2 CAPNS1
CAST CAV1 CAV2 CAVIN1 CCDC9B CCND1 CD151 CDC42BPB CDC42EP1 CHPF CHRNA1 CKAP4 CLIC4 CNOT12 COL12A1 COL18A1 COL5A1 CREB3L1 CRIM1 CTNNA1 CTNND1 CYB5R3 CYTH3 DAG1 DCAF6
DOCK1 DVL1 EFEMP2 EHD2 EIF4G1 EPHA2 EPS8L2 EVC FAM120A FBN1 FKBP10 FKBP9 FLII FLNA FLNB FNDC3B FSTL1 FYCO1 GANAB GAS6 GATA4 GBF1 GIPC1 GNA11 GNG12
GPC1 GTF2IP12 HDLBP HEG1 HSPB2 HSPB2-C11orf52 HSPB3 ICMT INF2 INPPL1 IRS1 ITGA3 ITGA7 ITGB1 ITGB5 JPH2 KANK2 KIF13A KIF1C KIFC3 KIRREL1 LAMA2 LAMA5 LAMB1 LAMC1
LASP1 LIMA1 LMNA LMO7 LOXL1 LOXL2 LRP5 LTBP2 LZTS2 MAP4 MARVELD1 MAST2 MGAT4B MRC2 MXRA8 MYH9 MYL9 MYO1C MYO1D MYOF NDST1 NFE2L1 NFIC NHERF2 NIBAN2
NTN4 OGDH OSMR P4HA2 PACSIN3 PALLD PARVA PDGFRB PDLIM7 PLCB3 PLEC PLOD1 PLXNB2 PTK7 PTPN14 PTPN21 PVR PXDN RAB11FIP5 RAD23B RBMS2 RHBDF1 RP11-527L4.9 RP11-98J23.1 RRBP1
RYK SEC61A1 SERINC2 SERPINA5 SERPINF1 SERPINH1 SETD7 SGCA SH3RF2 SHB SHC1 SLC12A4 SLC20A2 SLC39A13 SLC39A7 SLC4A2 SMAD3 SMTN SNX33 SORBS3 SPATA20 SPATA31A1 SPATA31A3 SPATA31C1 SPATA31C2
SPEG SPG7 SURF4 SVIL SYDE1 TCEA3 TEAD1 TEAD3 TMBIM1 TMEM63B TNFRSF12A TNNC1 TNNI1 TNS3 TPM2 TRAM2 TSPAN9 TUBB6 U51561.1 UBE3C VASN VCL YAP1 ZBTB47 ZDHHC5

Set: Nevo syndrome
